# molar

Organism: Homo sapiens
Source: Harmonizome dataset GeneRIF Biological Term Annotations
Set type: biological term
Association: gene-biological term associations from literature-supported statements describing functions of genes
Measurement: association by literature curation

Genes (35):
- BDNF (brain derived neurotrophic factor)
- GHRL (ghrelin and obestatin prepropeptide)
- RBP4 (retinol binding protein 4)
- HSPB1 (heat shock protein family B (small) member 1)
- SREBF2 (sterol regulatory element binding transcription factor 2)
- CGB3 (chorionic gonadotropin subunit beta 3)
- MSX1 (msh homeobox 1)
- FAS (Fas cell surface death receptor)
- TIMP1 (TIMP metallopeptidase inhibitor 1)
- IGF1 (insulin like growth factor 1)
- LEP (leptin)
- IL27 (interleukin 27)
- NLRP7 (NLR family pyrin domain containing 7)
- IL27RA (interleukin 27 receptor subunit alpha)
- ZEB1 (zinc finger E-box binding homeobox 1)
- IGFBP3 (insulin like growth factor binding protein 3)
- ITPA (inosine triphosphatase)
- MTHFR (methylenetetrahydrofolate reductase)
- NLRP2 (NLR family pyrin domain containing 2)
- F5 (coagulation factor V)
- CLDN4 (claudin 4)
- KCNE2 (potassium voltage-gated channel subfamily E regulatory subunit 2)
- FASLG (Fas ligand)
- PAX9 (paired box 9)
- EFHC1 (EF-hand domain containing 1)
- CREB1 (cAMP responsive element binding protein 1)
- AFP (alpha fetoprotein)
- NTRK2 (neurotrophic receptor tyrosine kinase 2)
- CALM1 (calmodulin 1)
- GH1 (growth hormone 1)
- EBAG9 (estrogen receptor binding site associated antigen 9)
- TWIST1 (twist family bHLH transcription factor 1)
- LEPR (leptin receptor)
- KHDC3L (KH domain containing 3 like, subcortical maternal complex member)
- MMP9 (matrix metallopeptidase 9)
